Organism: Mus musculus
Source: Enrichr library MGI Mammalian Phenotype Level 3
Set type: genes associated with a phenotype

Genes (145):
Abca12 Adrm1 Akt1 Alkbh1 Apex2 Atrx Azin1 Baz1b Bbs1 Bbs2 Bbs4 Bicc1 Bnc2 Brca2 Bub1 Casp9 Cdh1 Cebpa Chd2 Cited1 Cyld Cyp7a1 Dact1 Dgat2 Dgkd
Dhcr7 Dnajc6 Dnm2 Dnmt3b Dock1 Dse Dsg4 Dym Epas1 Ercc1 Esr1 Esrrg Fat4 Fgf18 Fgfr2 Fgfrl1 Fkrp FL Foxj1 Frem2 Gba1 Gdf5 Ghr Gja1 Glg1
Glis3 Gnai2 Gnas Gnasas1 Grb10 Gsc H19 Hba Hbb Hdac2 Hells Hipk2 Hmga2 Hnrnpd Hoxb Hprt1 Hsd17b2 Hspa1a Hspa1b Igf1r Igf2bp1 Igf2r Igfbp4 Ilf3 Ilk
Ins1 Insr Irs1 Kif1a Kmt2a Lama1 Lin28a Lrp6 Mapk6 Mbtps1 Minute Mmp14 Mnt Mycbp2 Ncoa6 Nek1 Neurog3 Nipbl Nrdc Nup214 Pappa Pax3 Pax6 Pds5a Pds5b
Pex7 Pfdn1 Pik3cb Pim1 Pkdcc Pknox1 Plagl1 Ppp1r15b Pgf Pygo2 Rad23b Rapgef2 Rfx3 Ror2 Runx2 Ryr1 Sc5d Sftpc Siae Slc17a6 Slc18a2 Slc34a1 Slc4a2 Slc4a4 Slc7a7
Smad7 Smarcad1 Smn1 Snrpn Sox11 Sp3 Srf Stim1 Stpy STXBP3A Sun1 Syne1 Tbx18 Tks Tsn Ube2a Uros Usf2 Xirp2 Yy1

Set: MP0009701 abnormal birth body
